comma-shaped body morphogenesis
Mus musculus, Gene Ontology annotations

The process in which the comma-shaped body is generated and organized. The comma-shaped body is the precursor structure to the S-shaped body that contributes to the morphogenesis of the nephron.

Identifier: GO:0072049
Parent terms: is a anatomical structure morphogenesis; part of nephron morphogenesis
Child terms with annotated genes: metanephric comma-shaped body morphogenesis (3)
Aspect: biological process
Evidence codes: IEP expression pattern; IMP mutant phenotype

Genes annotated directly (4):
- Hes5 (hes family bHLH transcription factor 5): involved in, IEP PMID:15821257
- Hey1 (hairy/enhancer-of-split related with YRPW motif 1): involved in, IEP PMID:15821257
- Hes1 (hes family bHLH transcription factor 1): involved in, IEP PMID:15821257
- Lhx1 (LIM homeobox protein 1): involved in, IMP PMID:17610272

Further genes annotated to more specific terms (2):
Wt1 Pax8
